# intermediate stratum of Mam

Organism: Mus musculus
Source: Enrichr library Allen Brain Atlas
Set type: genes expressed above or below the brain average in a brain structure
Resource: http://www.brain-map.org/

Up-regulated or higher (301):
Abca13, Abcc9, Accs, Adh4, Adm, Afm, Aimp2, Aldh16a1, Angptl7, Anxa4, APOBEC3B, Arhgap17, Arl6, Armcx3, Arpc1b, Ascl2, Atpaf2, Axl, Baiap2l1, Bgn, Birc3, Birc5, Bmx, Bpi, Btc,
Btg4, Btn1a1, Btn2a2, C10ORF128, C11ORF86, C1d, C2ORF49, C2ORF68, C3ORF52, C6ORF211, C8ORF37, Cacng1, Calcrl, Calr3, Cant1, Caps2, Ca3, Cartpt, Catsper3, Cav1, Ccl19, Ccn4, Cd180, Cd300c, Cd74,
Cd86, Cdc42ep5, Cdk20, Cenpq, Cetn3, Cfb, Chpt1, Chrdl1, Chrm5, Chtf18, Cideb, Clcc1, Cldn8, Cmtm8, Cnga4, Col1a1, Col5a2, Col9a1, Cop1, Cox16, Cp, Crebzf, Crip1, CSHL1, Csn2,
Cst11, Cst5, Ctsk, Ctxn2, Cul7, Cxcl10, Cxcr1, Cpn1, Cyp26a1, Cyp39a1, D2hgdh, Dcdc2a, Dnase1l3, Dock7, Dpep1, Duoxa1, Eddm3b, Efhd1, Egf, Elovl3, Emp3, Ephx3, Etaa1, Exosc3, F3,
Fam76b, Fastkd5, Fbln1, Fbxo32, Fbxo8, Fcer2a, Fcgrt, Fgfbp1, Fgg, Fgl2, Fhit, Fhl5, Fzd2, G3bp1, Galm, Gemin4, Gfpt2, Ggcx, Ghrhr, Gls, Gnb1l, Golga5, Gpr142, Gpr174, Gpr22,
Gpr55, Gpx7, Gpx6, Gucy2c, Hadh, Ppox, Hdc, Hes7, Hgd, Hhat, Hoxd10, Hpx, Ifitm3, Igbp1, Igf2, Igsf1, Ikzf1, Il13ra1, Il13ra2, Il1rl1, Il1rn, Il20rb, Il6ra, Impa2, Ints8, Itln1,
Izumo1, Kdm4b, Kif18a, Kif18b, Klkb1, Krt14, Lad1, Lamb2, Lipt1, Lman1l, Lmbr1l, LOC102723899, Lox, Lrrc42, Lrtm1, Lztfl1, Mafk, Mat1a, Matn1, Mbd3l1, Mctp1, Miox, Mkrn1, Mpped2, Mpzl2,
Ms4a8a, Mybpc2, Myh7, Myl12b, Myl9, Mylk, Myocd, Myom3, Mypn, Nfatc2ip, Nhlh1, Nipsnap3a, Nkain4, Nkpd1, Nlrc4, Nlrx1, Noxa1, Nufip1, Nup155, Nupr1, Opn1mw, Or1d2, Or2t1, Or52d1, Otor,
P3h1, Palld, Pard6g, Parvg, Patl1, Pde6a, Pdik1l, Peli2, PIH1D3, Pik3r4, Pilra, Pitx2, Pkd1l1, Plac1, Plcb3, Plek2, Pold2, Prdm9, Prelp, Prss41, Psmg2, Pts, Rassf7, Rbm11, Retn,
Rnase9, Rnf139, Rnf170, Rnf38, Rnf40, Rpl37, Rpp21, Rtn4ip1, Rtp2, Rwdd2b, Ryr3, S100a6, Sass6, Sell, Serpina11, Serpinb12, Serping1, Shroom1, Sirt5, Sla2, Slc33a2, Slc35h1, Slc5a11, Slc5a12, Slc67a1,
Slc6a12, Slc7a6os, Slitrk6, Smc1b, Sncaip, Spaca7, Spink1, Spon2, Stab1, Stk3, Stk4, SULT1C3, Suv39h2, Sytl4, Tap2, Tbc1d8b, Tbrg4, Tex11, Tigd3, Timp1, Tipin, Tm9sf4, Tmco4, Tmem209, Tmem45b,
Tmem79, Tmem95, Tmem97, Tnni3, Trib3, Trim56, Trmt6, TTC30A, Txnip, Txnrd2, Uhrf1, Upk1b, Vkorc1, Vtn, Vwa1, Wdr46, Wdr55, Wfdc1, Wif1, Wnt3a, Ythdf2, Zbp1, Zfp263, Zfp346, Zg16

Down-regulated or lower (300):
Map3k15, Fam171a1, Usp44, Cgn, Prdm10, Bud23, Yeats2, Slc35b4, Spire2, Rab11fip2, Tmem14a, Rasgrf2, Atp2b2, Tmem102, Cdk8, Pdcd10, Cndp2, Dcun1d3, Plxna1, Tada3, Magi3, Ier5l, Paqr9, Rufy1, Ucn,
Gpatch1, Khnyn, Cdkn2a, Tuba1a, Bcas2, Iws1, Foxp4, Pds5a, Ppp1r37, Dipk1b, C5ORF15, Isg20l2, Gdpd1, Cuedc2, Xkr9, Plpbp, Glmn, Ttll4, Ruvbl1, Tmem19, Rit2, Msc, Pcyox1, Pgap4, Abcg1,
Rapgef1, Zic3, Ctsg, Bcl7a, Rrn3, Msl1, Rev3l, Agpat4, Rprd2, Kcnab1, Nup188, Irf2bp1, Arf4, Tafa5, Naa40, Gad1, Gtf3c6, Sh3glb2, Zfp329, Dgki, Neo1, Ddx28, Zfp553, Zkscan1, Cdk10,
C5ORF34, Atp6v1e2, Naxd, Nme1, Ubqln4, Nqo1, Gapdhs, Dcaf15, Grid1, Kifc3, Zfp704, Pmm1, Stac, Evi5, Mnat1, Dcun1d5, Gna12, Npc2, Tecpr2, Mettl1, Shisa5, Sntn, Arhgef11, Fgd1, Taf8,
Zfp775, Mettl4, Cpne4, Mcat, Ppp2r2d, Ruvbl2, Lmtk2, Usp47, Hsdl1, Por, Ddost, Ube2e1, Ca11, Phip, Phospho1, Agk, Pqbp1, Tmem35a, Cep295, Dnttip1, Sfmbt2, Ckmt2, Rims1, Cse1l, Thsd7a,
Polr1e, Nudt11, Zdhhc11, Gse1, Vstm2b, Fxr1, Nptx1, Pcm1, Stx7, Klf8, Atp5pb, Ptges, Ctsb, Sdhd, Ube3d, Robo3, Atp5mc3, Git1, Slc32a1, Kctd2, Inpp4b, Sirt7, Snupn, Net1, Psme2,
Pbrm1, Pdss2, Rab28, Jak1, Cul9, CDK11A, KIAA1244, Pkp2, HLA-A, Rps6ka1, Capn5, Sars1, Elfn2, Eapp, Srgap2, Men1, Slc10a5, Thoc7, Lgsn, Usp5, Pccb, Phf10, Igf1r, Iho1, Sec23ip,
Cygb, C1galt1c1, Hexb, Pink1, Npm2, Irak3, Abo, ZNF597, Sgcb, Pon2, Lmbrd2, Rtn3, Tmem63b, Bcl2l15, Lypla2, Nsa2, Iscu, Prkdc, Ubxn4, Lysmd1, Cadm4, Pold3, Immt, Slc25a16, Diaph1,
Htr1b, Hus1b, Sh2d3c, Fcrl1, Ube4b, Piga, Ahcyl1, Id4, Asah1, Mrpl9, Rbsn, Magi2, Tmco6, Zdhhc17, Dpp7, Ehd1, Kif3c, Sar1b, Rassf3, Ppp3r1, Cpne8, Cadm3, Mtdh, Lypd6, MGC50722,
Nit1, Gfod2, Spa17, Zfp385b, Nsun7, Sap30l, Gnai1, Mrps26, Mtif3, Gdf11, Gpbp1, Rnf133, Rab4b, Eno3, Slitrk1, Oaz3, C19ORF10, Nsmce3, Nat10, KIAA0586, Entrep2, Lgmn, Sel1l, Sanbr, Mrpl2,
Dmxl2, Rp1, Srpk1, Abce1, Pik3cb, Wwc2, Acvr1b, Uxs1, Afg3l2, Septin9, Mfap1a, Upk3a, Ctr9, Whrn, Hfe, Xab2, Sytl1, Dpp10, Abca3, Piwil2, Crebbp, Kif3a, Safb2, Ppp6r3, Tyw1,
Cops8, Ddx52, Atxn2, Diras2, Cnksr1, ZNF707, Ganab, Virma, Klk8, Rhob, Cenpw, Impa1, Sowahd, Tbl3, Ddhd2, Rap1gap2, Stk38, Rnf25, Mllt10, Zfp335, Rdh14, Srsf9, Ibtk, Ap2s1, Dda1
